# blood vessel endothelial cell delamination

Organism: Canis lupus familiaris
Source: Gene Ontology annotations
Aspect: biological process
Evidence codes: IEA electronic annotation

The process of negative regulation of cell adhesion that results in blood vessel endothelial cells splitting off from an existing endothelial sheet.

Genes annotated directly (1):
- TRPV4 (transient receptor potential cation channel subfamily V member 4): involved in, IEA

Identifier: GO:0097497
Parent terms: is a delamination
